Gene set: MERCAPTOPURINE
Species: Homo sapiens
Database: Enrichr library DGIdb Drug Targets 2024
Set type: protein targets of a drug or compound
Resource: https://dgidb.org/

Genes (40):
- CYP2D6 (cytochrome P450 family 2 subfamily D member 6 (gene/pseudogene))
- TDP1 (tyrosyl-DNA phosphodiesterase 1)
- NT5C2 (5'-nucleotidase, cytosolic II)
- HLA-DRB1 (major histocompatibility complex, class II, DR beta 1)
- NUDT15 (nudix hydrolase 15)
- GSTP1 (glutathione S-transferase pi 1)
- FTO (FTO alpha-ketoglutarate dependent dioxygenase)
- SLC28A3 (solute carrier family 28 member 3)
- TP53 (tumor protein p53)
- UGT1A1 (UDP glucuronosyltransferase family 1 member A1)
- PPAT (phosphoribosyl pyrophosphate amidotransferase)
- NFE2L2 (NFE2 like bZIP transcription factor 2)
- PRPS1 (phosphoribosyl pyrophosphate synthetase 1)
- XDH (xanthine dehydrogenase)
- CYP2C19 (cytochrome P450 family 2 subfamily C member 19)
- CPT1A (carnitine palmitoyltransferase 1A)
- TYMSOS (TYMS opposite strand RNA)
- IDH1 (isocitrate dehydrogenase (NADP(+)) 1)
- PNPLA3 (patatin like domain 3, 1-acylglycerol-3-phosphate O-acyltransferase)
- SLC29A1 (solute carrier family 29 member 1 (Augustine blood group))
- HBB (hemoglobin subunit beta)
- IGHMBP2 (immunoglobulin mu DNA binding protein 2)
- CYP2A7 (cytochrome P450 family 2 subfamily A member 7)
- SLC28A2 (solute carrier family 28 member 2)
- HPRT1 (hypoxanthine phosphoribosyltransferase 1)
- GNMT (glycine N-methyltransferase)
- ALDH1A1 (aldehyde dehydrogenase 1 family member A1)
- CNNM2 (cyclin and CBS domain divalent metal cation transport mediator 2)
- TPMT (thiopurine S-methyltransferase)
- HLA-DQA1 (major histocompatibility complex, class II, DQ alpha 1)
- CYP2C9 (cytochrome P450 family 2 subfamily C member 9)
- CYP3A4 (cytochrome P450 family 3 subfamily A member 4)
- FOLH1 (folate hydrolase 1)
- BAZ2B (bromodomain adjacent to zinc finger domain 2B)
- COMT (catechol-O-methyltransferase)
- KDM4E (lysine demethylase 4E)
- IMPDH1 (inosine monophosphate dehydrogenase 1)
- CYP1A2 (cytochrome P450 family 1 subfamily A member 2)
- KDM4A (lysine demethylase 4A)
- GATA3 (GATA binding protein 3)
